Organism: Homo sapiens
Source: ChEA3 tissue library, osteoblast
Content: genes co-expressed with the factor in samples of this tissue

Co-expressed genes (300):
ZMYND11, XPOT, CAMSAP2, ALDH1L2, TMEM168, GSK3B, KIAA0232, CLIP1, DPY19L3, LPGAT1, CEP290, LATS1, VPS36, SENP6, GPCPD1, RNF19A, COG5, TMX3, SOS2, MAP9, AKAP11, BMPR2, ZNF518A, MTDH, ZDHHC21,
GNAQ, ATF6, TMEM267, ESYT2, SEL1L, CLOCK, ZNF449, CDC42BPA, DNAJC10, RHBDD1, HCFC2, RALGAPB, KMT5B, MAN1A2, DIXDC1, TRAPPC11, ZNF41, BICRAL, FHIP2A, KIDINS220, MAP4K5, STAM2, KDM1B, BRD10, UGGT2,
HGSNAT, PABIR1, TNKS2, ATRN, PTAR1, PAFAH1B1, ELMOD2, RBAK, HEATR5A, CCSER2, FPGT, FER, PHKB, PTPN21, CCNT2, GABPA, IMPACT, CASD1, FBXL3, DPP8, HECTD2, MMGT1, NCKAP1, KLHL9, CLCN3,
VCAN, USP47, FEM1B, PJA2, RAB6A, SOS1, SGMS2, DICER1, ZNF621, PHF20L1, EPRS1, TCEA1, TMED10, WDR41, SCAF11, PIGK, BRAF, RIMOC1, PLEKHA8, TM9SF2, RNF139, ZNF260, FBXL17, MIA3, SMIM14,
DCUN1D4, NAP1L3, BTBD7, RP11-266K4.1, TRIP11, RAD17, UFL1, ZFP69, ZNF12, CMTR2, CLCC1, PIK3CA, AKT3, NEK1, RC3H2, RAB11FIP2, USP25, RAB23, KLHDC10, ANKRD50, SPOPL, NHLRC2, ZFP28, DNAJB14, TMCC1,
TMEM260, SGMS1, RNF217, PRSS23, IDE, ROCK2, YAP1, RP11-30L15.4, LRRC37A16P, SH3YL1, PRKACB, ZNF615, KLHL42, IARS1, CCPG1, HOOK3, FKTN, SLC30A4, MON2, CTTNBP2NL, XPR1, GTF2A1, FBXO11, RAB30, ZNF441,
ZNF181, ZBTB14, KRAS, PEAK1, MAP3K2, SHOC2, ARHGEF10, SGPP1, SLC37A3, UTP14C, MAPK1, PSAT1, RAD50, DCAF17, FBN1, ATAD1, TBCEL, ZHX1, TMEM117, ARHGEF6, MTMR9, NEMF, DGKI, BCLAF3, SCYL2,
GPX8, PDZD8, URI1, PPM1A, SSPN, HYCC2, CALHM5, SPAG9, ZNF329, TRPA1, ZXDB, ARFIP1, RAB3GAP1, ZC2HC1A, TRPC1, KLHL20, SPTLC1, EXOC5, FSTL1, SIKE1, HIVEP1, MICU3, KBTBD7, RNF170, SEPTIN11,
LMBRD2, RELCH, RP11-113D6.10, CFAP97, ULK2, AFF4, NCOA7, GNB4, IBTK, ZNF84, ZNF800, ZBTB11, SLC4A4, RALGAPA1, TEAD1, RAB3GAP2, ATP11B, SLC66A3, EFR3A, MMAA, STRN, FYRD1, SIPA1L1, ZFYVE16, RHOT1,
CYP2R1, SRGAP2C, ANKIB1, BMI1, EEA1, TGFBR1, CGGBP1, CUL5, TUBE1, DTWD2, ZNF112, ARHGAP21, ARHGAP32, COG3, TMEM47, RNF146, RAPGEF2, SPIRE1, ZNF248, ROCK1, FAR1, FAM8A1, ARB2A, AP4E1, KLHL28,
DPY19L4, ABHD13, GALNT1, TM9SF3, PRDM2, GPBP1L1, CPEB2, UBR3, RIMKLB, PRKAB2, RCOR3, CTD-2623N2.3, FNDC3B, ODR4, ASNS, ZBTB1, PYROXD1, WASL, KLHL27, DNAJC3, JAK2, MORC3, ZNF566, MINDY2, UBTD2,
ZNF354C, UBN2, EIF4E3, MBNL1, TTC13, EDEM3, ZNF287, WWP1, PIGN, LMBRD1, ZBTB10, POLI, TAOK1, NIPBL, SLC30A9, GNPDA2, KIFAP3, ZNF81, SETD7, FAM13B, TRAM1, DAAM1, STAG1, SLC9A6, RSPRY1

Transcription factor: ZNF25 (zinc finger protein 25)
